acyl carrier activity
Xenopus tropicalis, Gene Ontology annotations

Binding an acyl group and presenting it for processing or offloading to a cognate enzyme. Covalently binds the acyl group via a phosphopantetheine prosthetic group and mediates protein-protein interactions with the enzyme conferring specificity. The acyl carrier protein (ACP) presents substrates to enzymes involved in fatty acid biosynthesis or in polyketide secondary metabolite biosynthesis.

Identifier: GO:0000036
Synonyms: ACP phosphopantetheine attachment site binding involved in fatty acid biosynthetic process
Parent terms: is a ACP phosphopantetheine attachment site binding; is a phosphopantetheine-dependent carrier activity
Aspect: molecular function
Evidence codes: IBA biological aspect of ancestor

Genes annotated directly (1):
- ndufab1 (NADH:ubiquinone oxidoreductase subunit AB1): enables, IBA
